Organism: Gallus gallus
Source: Gene Ontology annotations
Aspect: biological process
Evidence codes: IBA biological aspect of ancestor

Genes annotated directly (1):
- TNFSF8 (tumor necrosis factor superfamily member 8): involved in, IBA

Further genes annotated to more specific terms (2):
- EOMES (eomesodermin)
- TOX (thymocyte selection associated high mobility group box)

GO term: CD8-positive, alpha-beta T cell differentiation
The process in which a relatively unspecialized T cell acquires specialized features of a mature CD8-positive, alpha-beta T cell.
Identifier: GO:0043374
Synonyms: CD8-positive, alpha-beta T lymphocyte differentiation; CD8-positive, alpha-beta T-cell differentiation; CD8-positive, alpha-beta T-lymphocyte differentiation
Parent terms: is a CD8-positive, alpha-beta T cell activation; is a alpha-beta T cell differentiation
Child terms with annotated genes: CD8-positive, alpha-beta T cell differentiation involved in immune response (1); CD8-positive, alpha-beta T cell lineage commitment (1)
